# abolished protein-protein interaction (part 2 of 2)

Organism: Schizosaccharomyces pombe
Source: PomBase single-locus phenotype annotations

A molecular function phenotype in which the binding of one protein to another does not occur. The relevant proteins may include the one encoded by the mutated gene, or may both be encoded by different genes.

Genes whose perturbation gives this phenotype, continued:
- pab1 (serine/threonine protein phosphatase PP2A regulatory subunit B-55 Pab1): pab1-R52A,V54A,F56A (amino_acid_mutation, Not assayed or wild type, Western blot assay) PMID:25487150; pab1delta (deletion, Western blot assay) PMID:25487150
- pabp: pabpdeltaPC (partial_amino_acid_deletion, Not assayed or wild type, Western blot assay) PMID:29932902
- pap1: pap1-C523D (amino_acid_mutation, Not assayed or wild type, Co-immunoprecipitation experiment) PMID:22344694
- par1: par1-G367V,K379A,V381A,F383A (amino_acid_mutation, Not assayed or wild type, Western blot assay) PMID:25487150
- pat1: pat1-114 (amino_acid_mutation, Not assayed or wild type, Co-immunoprecipitation experiment) PMID:9201720
- pcf1: pcf1-PIPmut (amino_acid_mutation, Not assayed or wild type, Co-immunoprecipitation experiment) PMID:38376141; pcf1delta (deletion, Co-immunoprecipitation experiment) PMID:18761674; pcf1-KER* (amino_acid_mutation, Not assayed or wild type, Co-immunoprecipitation experiment) PMID:38376141
- pck2 (protein kinase C Pck2): pck2-362-1017 (partial_amino_acid_deletion, Not assayed or wild type, reporter gene assay) PMID:10504305; pck2-69-121 (partial_amino_acid_deletion, Not assayed or wild type, reporter gene assay) PMID:10504305; pck2-362-592 (partial_amino_acid_deletion, Not assayed or wild type, reporter gene assay) PMID:10504305
- pcm1 (mRNA 5'-cap (guanine-N7-)-methyltransferase Pcm1): pcm1delta (deletion, Western blot assay) PMID:22508988
- pct1: pct1-Ndelta50 (partial_amino_acid_deletion, Not assayed or wild type, reporter gene assay) PMID:11893740; pct1-Ndelta50 (partial_amino_acid_deletion, Not assayed or wild type, Other) PMID:12788946; pct1-61-303 (partial_amino_acid_deletion, Not assayed or wild type, reporter gene assay) PMID:11893740; 1 more
- pdc1: pdc1deltaCC&C-term (partial_amino_acid_deletion, Not assayed or wild type, Co-immunoprecipitation experiment) PMID:23319050; pdc1-CC(751-780) (partial_amino_acid_deletion, Not assayed or wild type, Co-immunoprecipitation experiment) PMID:23319050
- pdc2: pdc2-(DelC) (partial_amino_acid_deletion, Not assayed or wild type, Chromatin immunoprecipitation experiment) PMID:28031482; pdc2-delta308-754 (partial_amino_acid_deletion, Not assayed or wild type, Western blot assay) PMID:28031482
- pdp1: pdp1-C (partial_amino_acid_deletion, Not assayed or wild type, western blot used in manual assertion) PMID:19250904
- pds5: pds5-him (amino_acid_mutation, Not assayed or wild type, reporter gene assay) PMID:28343969
- peg1: cls1-1-604 (partial_amino_acid_deletion, Not assayed or wild type, Other) PMID:18061564; cls1-813-1482 (partial_amino_acid_deletion, Not assayed or wild type, Other) PMID:18061564
- php4: php4-delta218-295 (partial_amino_acid_deletion, Not assayed or wild type, Other) PMID:19502236; php4-delta1-219 (partial_amino_acid_deletion, Not assayed or wild type, Other) PMID:19502236; php4-delta217-295 (partial_amino_acid_deletion, Not assayed or wild type, Co-immunoprecipitation experiment) PMID:38272226
- pic1: pic1-765-924 (partial_amino_acid_deletion, Not assayed or wild type, reporter gene assay) PMID:11950927
- pik1: pik1-R838A (amino_acid_mutation, Not assayed or wild type, gel electrophoresis) PMID:21693583
- pil1: pil1-Nter (partial_amino_acid_deletion, Not assayed or wild type, microscopy) PMID:32023460
- pir2: pir2-K483D,F490D (amino_acid_mutation, Not assayed or wild type, Co-immunoprecipitation experiment) PMID:36002457
- pka1: pka1-sam7 (amino_acid_mutation, Not assayed or wild type, Co-immunoprecipitation experiment) PMID:21879336; pka1-T356A (amino_acid_mutation, Not assayed or wild type, Co-immunoprecipitation experiment) PMID:21879336; pka1-sam5 (amino_acid_mutation, Not assayed or wild type, Co-immunoprecipitation experiment) PMID:21879336; 1 more
- plo1: plo1-534-683 (partial_amino_acid_deletion, Not assayed or wild type, Other) PMID:12615979; plo1-584-683 (partial_amino_acid_deletion, Not assayed or wild type, Other) PMID:12615979; plo1-DHK625AAA (amino_acid_mutation, Not assayed or wild type, Other) PMID:12615979; 6 more
- pmt3 (small ubiquitin-like modifier pmt3): pmt3-AA (unknown, Not assayed or wild type, reporter gene assay) PMID:22730331; pmt3-D81R (amino_acid_mutation, Not assayed or wild type, Co-immunoprecipitation experiment) PMID:21444718
- pof10: pof10deltaF-box (unknown, Not assayed or wild type, Other) PMID:11820777
- pof8: pof8-F2R (amino_acid_mutation, Not assayed or wild type, Co-immunoprecipitation experiment) PMID:33378677; pof8delta2-10 (partial_amino_acid_deletion, Not assayed or wild type, Co-immunoprecipitation experiment) PMID:33378677; pof8delta (deletion, Co-immunoprecipitation experiment) PMID:29422503; 1 more
- pol1: swi7-H4 (unknown, Not assayed or wild type, Western blot assay) PMID:11581276
- pom1: pom1-KD (amino_acid_mutation, Not assayed or wild type, Co-immunoprecipitation experiment) PMID:21703453; pom1-5PxxP* (amino_acid_mutation, Not assayed or wild type, Co-immunoprecipitation experiment) PMID:21703453
- pop1: pop1delta (deletion, Western blot assay) PMID:10209119
- pop2: pop2-345-703 (partial_amino_acid_deletion, Not assayed or wild type, Western blot assay) PMID:10209119; pop2-171-703 (partial_amino_acid_deletion, Not assayed or wild type, Western blot assay) PMID:10209119
- pot1: pot1-F520A (amino_acid_mutation, Not assayed or wild type, Co-immunoprecipitation experiment) PMID:26365187; pot1-I453R (amino_acid_mutation, Not assayed or wild type, Co-immunoprecipitation experiment) PMID:26365187
- poz1: poz1-Y40R (amino_acid_mutation, Not assayed or wild type, Chromatography) PMID:29160296; poz1-R218E (amino_acid_mutation, Not assayed or wild type, Co-immunoprecipitation experiment) PMID:34255844; poz1-R218E (amino_acid_mutation, Not assayed or wild type, Co-immunoprecipitation experiment) PMID:29149597; 8 more
- ppb1: ppb1delta (deletion, Western blot assay) PMID:30332655
- ppc89: ppc89-1-266 (partial_amino_acid_deletion, Not assayed or wild type, reporter gene assay) PMID:29742018; ppc89-1-550 (partial_amino_acid_deletion, Not assayed or wild type, reporter gene assay) PMID:16775007
- ppn1: ppn1-RYK-AAA (amino_acid_mutation, Not assayed or wild type, reporter gene assay) PMID:33711009; ppn1-501-506A (amino_acid_mutation, Not assayed or wild type, reporter gene assay) PMID:33711009; ppn1-S507D,S509D (amino_acid_mutation, Not assayed or wild type, reporter gene assay) PMID:33711009; 2 more
- ppr10: ppr10deltaPPR (partial_amino_acid_deletion, Knockdown, Co-immunoprecipitation experiment) PMID:34119521
- prp11: prp11-AAAA (amino_acid_mutation, Not assayed or wild type, Western blot assay) PMID:22064476; prp11-deltaRS (partial_amino_acid_deletion, Not assayed or wild type, Western blot assay) PMID:22064476
- prp19: prp19(165-488) (partial_amino_acid_deletion, Not assayed or wild type, Co-immunoprecipitation experiment) PMID:15601865; prp19(1-58) (partial_amino_acid_deletion, Not assayed or wild type, Co-immunoprecipitation experiment) PMID:15601865
- prp2: prp2-deltaRRM3a (partial_amino_acid_deletion, Not assayed or wild type, gel electrophoresis) PMID:14730023; prp2deltaP124-P189 (partial_amino_acid_deletion, Not assayed or wild type, reporter gene assay) PMID:15548596; prp2-deltaR/S,deltaRRM2,3 (partial_amino_acid_deletion, Not assayed or wild type, reporter gene assay) PMID:8657565; 1 more
- prp45: snw1(180-557) (partial_amino_acid_deletion, Not assayed or wild type, Other) PMID:11690648
- prz1: prz1-1-400 (partial_amino_acid_deletion, Not assayed or wild type, Western blot assay) PMID:22496451; prz1-S422A/S424A (amino_acid_mutation, Not assayed or wild type, Western blot assay) PMID:22496451
- psk1: psk1-F4A (amino_acid_mutation, Not assayed or wild type, Other) PMID:34499159; psk1-D7A (amino_acid_mutation, Not assayed or wild type, Other) PMID:34499159; psk1-V3A (amino_acid_mutation, Not assayed or wild type, Other) PMID:34499159; 2 more
- pub1: pub1-WWdelta (partial_amino_acid_deletion, Not assayed or wild type, Western blot assay) PMID:24876389
- pxd1 (protein Pdx1): pxd1deltaC (partial_amino_acid_deletion, Not assayed or wild type, Co-immunoprecipitation experiment) PMID:25203555; pxd1delta (deletion, Co-immunoprecipitation experiment) PMID:25203555; pxd1delta108-226 (partial_amino_acid_deletion, Not assayed or wild type, Co-immunoprecipitation experiment) PMID:25203555
- pxl1 (paxillin-like protein Pxl1): pxl1deltaLIM3 (partial_amino_acid_deletion, Not assayed or wild type, Western blot assay) PMID:30332655; pxl1-P18A (amino_acid_mutation, Not assayed or wild type, Western blot assay) PMID:35108037; pxl1deltaN (partial_amino_acid_deletion, Not assayed or wild type, Western blot assay) PMID:30332655; 1 more
- rad24: rad24-I222A,L226A (amino_acid_mutation, Not assayed or wild type, Western blot assay) PMID:10523629
- rad26 (ATR checkpoint kinase regulatory subunit Rad26): rad26-delta20 (partial_amino_acid_deletion, Not assayed or wild type, Co-immunoprecipitation experiment) PMID:41729970; rad26-delta10 (partial_amino_acid_deletion, Not assayed or wild type, Co-immunoprecipitation experiment) PMID:41729970; rad26-delta50 (partial_amino_acid_deletion, Not assayed or wild type, Co-immunoprecipitation experiment) PMID:41729970; 3 more
- rad3 (ATR checkpoint kinase Rad3): rad3(1-191) (partial_amino_acid_deletion, Not assayed or wild type, Western blot assay) PMID:20140190; rad3delta (deletion, Western blot assay) PMID:16618806; rad3-C(1197-2386) (partial_amino_acid_deletion, Not assayed or wild type, reporter gene assay) PMID:17531813; 2 more
- rad4: rad4-301-648 (partial_amino_acid_deletion, Not assayed or wild type, reporter gene assay) PMID:21593208; rad4-1-190m (amino_acid_deletion_and_mutation, Not assayed or wild type, reporter gene assay) PMID:21593208; rad4-116 (amino_acid_mutation, Not assayed or wild type, reporter gene assay) PMID:21945095; 4 more
- rad52: rad52-D240A,E241A (amino_acid_mutation, Not assayed or wild type, Co-immunoprecipitation experiment) PMID:24186976
- rad60: rad60-E380R (amino_acid_mutation, Not assayed or wild type, Co-immunoprecipitation experiment) PMID:19363481
- rad9: rad9delta (deletion, Western blot assay) PMID:10648611; rad9-T225C (amino_acid_mutation, Not assayed or wild type, Co-immunoprecipitation experiment) PMID:17515930; rad9-T412A (amino_acid_mutation, Not assayed or wild type, Other) PMID:24663817; 1 more
- rap1: rap1-I655R (amino_acid_mutation, Not assayed or wild type, reporter gene assay) PMID:21217703; rap1-F471A (amino_acid_mutation, Not assayed or wild type, Co-immunoprecipitation experiment) PMID:29149597; rap1-L478R (amino_acid_mutation, Not assayed or wild type, Co-immunoprecipitation experiment) PMID:29149597; 3 more
- rbd2: rbd2(200-240) (partial_amino_acid_deletion, Not assayed or wild type, Co-immunoprecipitation experiment) PMID:27655872; rbd2(200-225) (partial_amino_acid_deletion, Not assayed or wild type, Co-immunoprecipitation experiment) PMID:27655872
- reb1 (RNA polymerase I transcription termination factor/ RNA polymerase II transcription factor Reb1): reb1-146-504 (partial_amino_acid_deletion, Not assayed or wild type, Other) PMID:18794373
- rec11: rec11-5A (amino_acid_mutation, Not assayed or wild type, Other) PMID:25579976
- red1: red1delta (deletion, microscopy) PMID:32012158; red1-L205R,F215R (amino_acid_mutation, Not assayed or wild type, gel electrophoresis) PMID:36002457; red1-E32R (amino_acid_mutation, Not assayed or wild type, Co-immunoprecipitation experiment) PMID:36002457; 1 more
- res1: res1delta448 (partial_amino_acid_deletion, Not assayed or wild type, Co-immunoprecipitation experiment) PMID:7739540
- rgf1: rgf1-9A (amino_acid_mutation, Not assayed or wild type, Western blot assay) PMID:24478458
- rgf3: rgf3-3PA (unknown, Not assayed or wild type, Other) PMID:25428987
- rho1: rho1-T20N,C199R (amino_acid_mutation, Not assayed or wild type, reporter gene assay) PMID:10504305; rho1-C199S (amino_acid_mutation, Not assayed or wild type, reporter gene assay) PMID:10651902
- rho2: rho2-T22N,C197S (amino_acid_mutation, Not assayed or wild type, reporter gene assay) PMID:10504305
- rhp23: rhp23-Ndelta1 (partial_amino_acid_deletion, Not assayed or wild type, Western blot assay) PMID:12615927; rhp23-Cdelta1 (partial_amino_acid_deletion, Not assayed or wild type, Western blot assay) PMID:12615927
- rif1: rif1-PP1 (amino_acid_mutation, Not assayed or wild type, Western blot assay) PMID:24656819
- rng10: rng10(1-200) (partial_amino_acid_deletion, Not assayed or wild type, Other) PMID:41144523
- rng2: rng2-D5 (amino_acid_mutation, Not assayed or wild type, microscopy) PMID:21422229
- rpb7: rpb7-E166A,D167A (amino_acid_mutation, Not assayed or wild type, Other) PMID:12907709
- rpn10: rpn10-Ndelta2 (partial_amino_acid_deletion, Not assayed or wild type, Western blot assay) PMID:12615927; rpn10-Ndelta1 (partial_amino_acid_deletion, Not assayed or wild type, Western blot assay) PMID:12615927
- rps23: rps23-deltaN(1-46) (partial_amino_acid_deletion, Not assayed or wild type, Co-immunoprecipitation experiment) PMID:29083304; rps23-P4D (amino_acid_mutation, Not assayed or wild type, Co-immunoprecipitation experiment) PMID:29083304; rps23-G6D (amino_acid_mutation, Not assayed or wild type, Co-immunoprecipitation experiment) PMID:29083304; 3 more
- rps2302: rps2302-K3D (amino_acid_mutation, Not assayed or wild type, Co-immunoprecipitation experiment) PMID:29083304; rps2302-G6D (amino_acid_mutation, Not assayed or wild type, Co-immunoprecipitation experiment) PMID:29083304; rps2302-L7D (amino_acid_mutation, Not assayed or wild type, Co-immunoprecipitation experiment) PMID:29083304; 1 more
- rrp2: rrp2deltaN360 (partial_amino_acid_deletion, Not assayed or wild type, Co-immunoprecipitation experiment) PMID:28552615; rrp2-SIM(1-6)* (amino_acid_mutation, Not assayed or wild type, Co-immunoprecipitation experiment) PMID:28552615
- rsa4: rsa4-E105D (amino_acid_mutation, Not assayed or wild type, reporter gene assay) PMID:27667686
- rsd1: rsd1-RRM3 (partial_amino_acid_deletion, Not assayed or wild type, Western blot assay) PMID:22064476; rsd1-RRM123 (partial_amino_acid_deletion, Not assayed or wild type, Western blot assay) PMID:22064476; rsd1-RRM12 (partial_amino_acid_deletion, Not assayed or wild type, Western blot assay) PMID:22064476
- rsp1: rsp1-(1-486) (partial_amino_acid_deletion, Not assayed or wild type, reporter gene assay) PMID:30427751
- rtf2: rtf2-C141G (amino_acid_mutation, Not assayed or wild type, Western blot assay) PMID:19416828
- rum1: rum1-T110A (amino_acid_mutation, Not assayed or wild type, Western blot assay) PMID:23376070
- sap1: sap1-S17P,S22P,L174P,H204R (amino_acid_mutation, Not assayed or wild type, gel electrophoresis) PMID:8065904; sap1delta137-254 (partial_amino_acid_deletion, Not assayed or wild type, gel electrophoresis) PMID:8065904
- scm3 (CENP-A histone chaperone Scm3): scm3(1-194) (partial_amino_acid_deletion, Not assayed or wild type, Western blot assay) PMID:19217403; scm3(195-256) (partial_amino_acid_deletion, Not assayed or wild type, Western blot assay) PMID:19217403; scm3(257-336) (partial_amino_acid_deletion, Not assayed or wild type, Western blot assay) PMID:19217403; 1 more
- scs2: scs2-3KA (amino_acid_mutation, Not assayed or wild type, microscopy) PMID:32023460
- sdj1: sdj1-L169P (amino_acid_mutation, Not assayed or wild type, Other) PMID:22173095
- sfr1 (DNA recombination mediator Sfr1): sfr1-7D (amino_acid_mutation, Not assayed or wild type, Other) PMID:39174851; sfr1-N (partial_amino_acid_deletion, Not assayed or wild type, Other) PMID:22405003; sfr1-7A (amino_acid_mutation, Not assayed or wild type, Co-immunoprecipitation experiment) PMID:32204793
- sgo1: sgo1-VE (amino_acid_mutation, Not assayed or wild type, Co-immunoprecipitation experiment) PMID:18716626
- shk2: pak2-LL (amino_acid_mutation, Not assayed or wild type, reporter gene assay) PMID:9660818
- sid1: sid1-N (partial_amino_acid_deletion, Not assayed or wild type, Co-immunoprecipitation experiment) PMID:11384993
- sid2: sid2-250 (amino_acid_mutation, Not assayed or wild type, Western blot assay) PMID:16085489
- sim3 (CENP-A chaperone, NASP family, Sim3): sim3delta (deletion, Co-immunoprecipitation experiment) PMID:19217404
- sin1: sin1delta511-523 (partial_amino_acid_deletion, Not assayed or wild type, Other) PMID:31477575; sin1-polyNQ (amino_acid_mutation, Not assayed or wild type, Co-immunoprecipitation experiment) PMID:28264193; sin1-(94-328) (partial_amino_acid_deletion, Not assayed or wild type, Co-immunoprecipitation experiment) PMID:28264193; 6 more
- skb1: skb1deltaN72 (partial_amino_acid_deletion, Not assayed or wild type, reporter gene assay) PMID:8943016
- skb5: skb5-(1-88) (partial_amino_acid_deletion, Not assayed or wild type, Other) PMID:10593886
- sld3: sld3-480-699 (partial_amino_acid_deletion, Not assayed or wild type, reporter gene assay) PMID:21593208; sld3-601-699 (partial_amino_acid_deletion, Not assayed or wild type, reporter gene assay) PMID:21593208; sld3-9A (amino_acid_mutation, Not assayed or wild type, reporter gene assay) PMID:21593208; 2 more
- slp1: slp1-362 (partial_amino_acid_deletion, Not assayed or wild type, Co-immunoprecipitation experiment) PMID:11058086; slp1(1-453) (partial_amino_acid_deletion, Not assayed or wild type, Co-immunoprecipitation experiment) PMID:15791259; slp1-N159 (partial_amino_acid_deletion, Not assayed or wild type, Western blot assay) PMID:18331722
- slx1 (structure-specific endonuclease catalytic subunit Slx1): slx1-SIMmut (amino_acid_mutation, Not assayed or wild type, Other) PMID:26787556; slx1delta176-247 (partial_amino_acid_deletion, Not assayed or wild type, Other) PMID:26787556
- smc5: smc5-headless (partial_amino_acid_deletion, Not assayed or wild type, Co-immunoprecipitation experiment) PMID:17005570; smc5-heads (partial_amino_acid_deletion, Not assayed or wild type, Co-immunoprecipitation experiment) PMID:17005570
- smc6: smc6-T2 (amino_acid_mutation, Not assayed or wild type, Other) PMID:28134253; smc6-headless (partial_amino_acid_deletion, Not assayed or wild type, Co-immunoprecipitation experiment) PMID:17005570
- sog2: sog2-750-886 (partial_amino_acid_deletion, Not assayed or wild type, cell growth assay) PMID:23649273; sog2-1-500 (partial_amino_acid_deletion, Not assayed or wild type, cell growth assay) PMID:23649273; sog2-200-500 (partial_amino_acid_deletion, Not assayed or wild type, cell growth assay) PMID:23649273; 2 more
- spa2: spa2-P191A (amino_acid_mutation, Not assayed or wild type, Other) PMID:25428987
- spc7: spc7-12TA (amino_acid_mutation, Not assayed or wild type, Co-immunoprecipitation experiment) PMID:22660415; spc7-12E (amino_acid_mutation, Not assayed or wild type, Co-immunoprecipitation experiment) PMID:22660415
- spn4: spn4delta (deletion, Co-immunoprecipitation experiment) PMID:15385632
- SPOM_SPAC9G1.08C: phi1-C (partial_amino_acid_deletion, Not assayed or wild type, Co-immunoprecipitation experiment) PMID:40193710
- SPOM_SPCC70.04C: npr1-AIM (amino_acid_mutation, Ectopic, Co-immunoprecipitation experiment) PMID:41917004
- spp1: spp1-14 (unknown, Not assayed or wild type, Western blot assay) PMID:11160827; spp1-4 (unknown, Not assayed or wild type, Western blot assay) PMID:11160827; spp1-21 (unknown, Not assayed or wild type, Western blot assay) PMID:11160827
- spt5: spt5-836-990 (partial_amino_acid_deletion, Not assayed or wild type, reporter gene assay) PMID:11893740; spt5-863-990 (partial_amino_acid_deletion, Not assayed or wild type, reporter gene assay) PMID:11893740; spt5-917-990 (partial_amino_acid_deletion, Not assayed or wild type, reporter gene assay) PMID:11893740; 2 more
- sre1: sre1-P288D (amino_acid_mutation, Not assayed or wild type, Co-immunoprecipitation experiment) PMID:29083304; sre1-L290D (amino_acid_mutation, Not assayed or wild type, Co-immunoprecipitation experiment) PMID:29083304; sre1-ERG (amino_acid_mutation, Knockdown, Chromatography) PMID:27811944; 6 more
- srx1: srx1-mutD (amino_acid_mutation, Not assayed or wild type, Co-immunoprecipitation experiment) PMID:37644673
- ssm4: ssm4-dC300 (partial_amino_acid_deletion, Not assayed or wild type, reporter gene assay) PMID:25736293; ssm4-dC540 (partial_amino_acid_deletion, Not assayed or wild type, reporter gene assay) PMID:25736293; ssm4-dN400 (partial_amino_acid_deletion, Not assayed or wild type, reporter gene assay) PMID:25736293
- ssu72: ssu72delta (deletion, Western blot assay) PMID:30796050
- ste4: ste4-deltaN-terminus (partial_amino_acid_deletion, Not assayed or wild type, reporter gene assay) PMID:8816472
- stm1: stm1-K199A (amino_acid_mutation, reporter gene assay) PMID:11461899
- stn1: stn1-N(1-156) (partial_amino_acid_deletion, Not assayed or wild type, reporter gene assay) PMID:29774234; stn1-C(157-325) (partial_amino_acid_deletion, Not assayed or wild type, reporter gene assay) PMID:29774234; stn1-226 (amino_acid_mutation, Not assayed or wild type, reporter gene assay) PMID:29774234
- sty1 (mitogen-activated protein kinase Sty1): sty1-deltaCD (partial_amino_acid_deletion, Not assayed or wild type, Other) PMID:31477575; sty1-2DN (amino_acid_mutation, Not assayed or wild type, Other) PMID:31477575; sty1-1-313 (partial_amino_acid_deletion, Not assayed or wild type, Other) PMID:31477575
- suc1: suc1-P90V,P92V (amino_acid_mutation, Not assayed or wild type, Other) PMID:11434772; suc1-P92V (amino_acid_mutation, Not assayed or wild type, Other) PMID:11434772
- swi1: swi1-DDT-h1 (amino_acid_mutation, Not assayed or wild type, Western blot assay) PMID:22952839; swi1-(500-800) (partial_amino_acid_deletion, Not assayed or wild type, Western blot assay) PMID:22952839; swi1-delta-DDT (partial_amino_acid_deletion, Not assayed or wild type, Western blot assay) PMID:22952839; 1 more
- swi2: swi2-V274A (amino_acid_mutation, Not assayed or wild type, Other) PMID:36951094; swi2-delta260 (partial_amino_acid_deletion, Not assayed or wild type, Other) PMID:36951094; swi2-5A (amino_acid_mutation, Not assayed or wild type, Other) PMID:36951094
- swi6: swi6-L315E (amino_acid_mutation, Not assayed or wild type, Electrophoretic mobility shift assay data) PMID:18809570
- tas3: tas3delta (deletion, Co-immunoprecipitation experiment) PMID:18345014; tas3(1-282) (partial_amino_acid_deletion, Not assayed or wild type, Co-immunoprecipitation experiment) PMID:17531816; tas3-W265A,G266A (amino_acid_mutation, Not assayed or wild type, Co-immunoprecipitation experiment) PMID:17531816
- taz1: taz1-I379R (amino_acid_mutation, Not assayed or wild type, reporter gene assay) PMID:21217703; taz1-L431R (amino_acid_mutation, Not assayed or wild type, reporter gene assay) PMID:26088418; taz1-L445R (amino_acid_mutation, Not assayed or wild type, reporter gene assay) PMID:26088418; 2 more
- tea1: tea1-372-700 (partial_amino_acid_deletion, Not assayed or wild type, reporter gene assay) PMID:15809031; tea1delta (deletion, reporter gene assay) PMID:15809031; tea1-72-396 (partial_amino_acid_deletion, Not assayed or wild type, reporter gene assay) PMID:15809031; 1 more
- tea2: tea2(2-122) (partial_amino_acid_deletion, Not assayed or wild type, Co-immunoprecipitation experiment) PMID:15665379; tea2-M (partial_amino_acid_deletion, Not assayed or wild type, Co-immunoprecipitation experiment) PMID:15665379
- tea4: tea4-F237A (amino_acid_mutation, Not assayed or wild type, microscopy) PMID:17895368; tea4-N (partial_amino_acid_deletion, Not assayed or wild type, reporter gene assay) PMID:15809031; tea4-N (partial_amino_acid_deletion, Not assayed or wild type, Western blot assay) PMID:15809031; 7 more
- tel1 (ATM checkpoint kinase): tel1-HR-13-14 (partial_amino_acid_deletion, Not assayed or wild type, reporter gene assay) PMID:15964794; tel1-HR-1-12 (partial_amino_acid_deletion, Not assayed or wild type, reporter gene assay) PMID:15964794; tel1-HR-19-20 (partial_amino_acid_deletion, Not assayed or wild type, reporter gene assay) PMID:15964794; 5 more
- ter1: ter1-delta(25-1135)::ura4+-tk (partial_nucleotide_deletion, Null, Co-immunoprecipitation experiment) PMID:29422503; ter1delta (deletion, Co-immunoprecipitation experiment) PMID:35277511
- tip1: tip1deltaC(245-461) (partial_amino_acid_deletion, Not assayed or wild type, Co-immunoprecipitation experiment) PMID:36138017
- tor1: tor1-4 (partial_amino_acid_deletion, Not assayed or wild type, Co-immunoprecipitation experiment) PMID:34686329; tor1deltaFATC (partial_nucleotide_deletion, Not assayed or wild type, Co-immunoprecipitation experiment) PMID:29699848; tor1deltaC (partial_nucleotide_deletion, Not assayed or wild type, Co-immunoprecipitation experiment) PMID:29699848
- tpz1: tpz1-155-213 (partial_amino_acid_deletion, Not assayed or wild type, reporter gene assay) PMID:25131669; tpz1-1-421 (partial_amino_acid_deletion, Not assayed or wild type, reporter gene assay) PMID:25131669; tpz1-W498R,I501R (amino_acid_mutation, Knockdown, Other) PMID:25330395; 12 more
- tra1: tra1-2 (partial_amino_acid_deletion, Not assayed or wild type, Co-immunoprecipitation experiment) PMID:34686329; tra1delta (deletion, Western blot assay) PMID:31260531; tra1-4 (partial_amino_acid_deletion, Not assayed or wild type, Co-immunoprecipitation experiment) PMID:34686329; 5 more
- tsn1: tsn1-S204stop (partial_amino_acid_deletion, Not assayed or wild type, Co-immunoprecipitation experiment) PMID:20081200; tsn1-Y227stop (partial_amino_acid_deletion, Not assayed or wild type, Co-immunoprecipitation experiment) PMID:24382491; tsn1-Y227stop (partial_amino_acid_deletion, Not assayed or wild type, Co-immunoprecipitation experiment) PMID:20081200
- tti1: tti1-CKO (wild_type, Knockdown, Co-immunoprecipitation experiment) PMID:34686329
- tup11: tup11-N(1-298) (partial_amino_acid_deletion, Not assayed or wild type, Other) PMID:12637515
- tup12: tup12-N(67-271) (partial_amino_acid_deletion, Not assayed or wild type, Other) PMID:12637515
- uap2: uap2-deltaRRM1,2 (partial_nucleotide_deletion, Not assayed or wild type, reporter gene assay) PMID:9371883
- ubi4: ubi4-I44A (amino_acid_mutation, Not assayed or wild type, Co-immunoprecipitation experiment) PMID:25306921
- ubp9: ubp9delta (deletion, Western blot assay) PMID:20838651
- ufd1: ufd1delta-Ct (partial_amino_acid_deletion, Not assayed or wild type, Western blot assay) PMID:22730331; ufd1-AAA (amino_acid_mutation, Not assayed or wild type, Western blot assay) PMID:22730331
- wat1: wat1delta (deletion, Co-immunoprecipitation experiment) PMID:29699848; wat1-17 (amino_acid_mutation, Not assayed or wild type, Co-immunoprecipitation experiment) PMID:29699848; wat1-17 (amino_acid_mutation, Not assayed or wild type, Other) PMID:24586893; 2 more
- wee1: wee1-151-end(deltaN) (partial_amino_acid_deletion, Not assayed or wild type, reporter gene assay) PMID:29514920
- win1: win1delta (deletion, Co-immunoprecipitation experiment) PMID:23389634; win1-703-1123 (partial_amino_acid_deletion, Not assayed or wild type, Other) PMID:23389634; win1-558-853 (partial_amino_acid_deletion, Not assayed or wild type, Other) PMID:23389634; 1 more
- wis1: wis1deltaN300 (partial_amino_acid_deletion, Not assayed or wild type, Other) PMID:12181336; wis1-DD (amino_acid_mutation, Overexpression, Other) PMID:12181336
- wis4: wis4-1-200 (partial_amino_acid_deletion, Not assayed or wild type, Other) PMID:23389634; wis4-500-1037 (partial_amino_acid_deletion, Not assayed or wild type, Other) PMID:23389634; wis4-250-1037 (partial_amino_acid_deletion, Not assayed or wild type, Other) PMID:23389634; 1 more
- wpl1: wpl1-pim (amino_acid_mutation, Not assayed or wild type, reporter gene assay) PMID:28343969

Further genes annotated to more specific terms (4):
ptc4, rng3, alp14, fim1

Identifier: FYPO:0000705
Synonyms: abolished protein binding; protein binding abolished
Parent terms: is a abnormal protein-protein interaction
Child terms with annotated genes: abolished ribosome binding (2); abolished protein-protein interaction during cellular response to rapamycin (2); abolished U1 snRNP binding (1); abolished U2 snRNP binding (1); abolished nucleosome binding (2); abolished MCM complex binding (1); abolished CCR4-NOT complex binding (1); abolished MTREC complex binding (1); abolished actin filament binding (3); abolished tubulin heterodimer binding (1); abolished nuclear MIS12/MIND complex binding (1)
